# oxaloacetate tautomerase activity

Organism: Saccharomyces cerevisiae S288C
Source: Gene Ontology annotations
Aspect: molecular function
Evidence codes: IDA direct assay; IEA electronic annotation

Catalysis of the reaction: oxaloacetate = enol-oxaloacetate.

Genes annotated directly (1):
- FMP41 (Fmp41p): enables, IDA PMID:38287013; IEA

Identifier: GO:0050163
Parent terms: is a intramolecular oxidoreductase activity, interconverting keto- and enol-groups
